Organism: Mus musculus
Source: miEAA, GO Annotations indirect mature

microRNAs (11):
mmu-miR-1897-3p mmu-miR-409-3p mmu-miR-17-5p mmu-miR-684 mmu-miR-190a-5p mmu-miR-297a-5p mmu-miR-541-5p mmu-miR-7b-5p mmu-miR-146a-3p mmu-miR-712-5p mmu-miR-26a-5p

microRNA set: positive regulation of phospholipid biosynthetic process (GO:0071073)
